Disease: methylmalonic acidemia cblA type
Species: Caenorhabditis elegans
Database: Alliance of Genome Resources disease annotations
Description: A methylmalonic acidemia characterized by autosomal recessive inheritance, defects in the synthesis of AdoCbl, vitamin B12 therapy responsiveness and that has material basis in homozygous or compound heterozygous mutation in the MMAA gene on chromosome 4q31.
Identifier: DOID:0060742
Synonyms: cblA methylmalonic acidemia; cobalamin A disease; MACA; methylmalonic acidemia cb1A type; methylmalonic acidemia due to methylmalonyl-CoA mutase deficiency; methylmalonic aciduria (cobalamin deficiency) cblA type
Parent terms: is a methylmalonic acidemia
Evidence codes: IEA electronic annotation

Associated genes (1):
- mmaa-1 (Methylmalonic aciduria type A homolog, mitochondrial): implicated via orthology, IEA based on MMAA (Hsa)
